Organism: Caenorhabditis elegans
Source: Alliance of Genome Resources disease annotations
Evidence codes: IEA electronic annotation

Associated genes (1):
- Y39B6A.3 (Iron-sulfur cluster assembly 1 homolog, mitochondrial): implicated via orthology, IEA based on ISCA1 (Hsa)

Disease: multiple mitochondrial dysfunctions syndrome 5
A multiple mitochondrial dysfunctions syndrome that is characterized by progressive neurologic deterioration beginning in early infancy, with affected individuals having no psychomotor development and early-onset seizures with neurologic decline and spasticity, and has material basis in autosomal recessive inheritance of homozygous mutation in the iron-sulfur cluster assembly 1 gene on chromosome 9q21.
Identifier: DOID:0080274
Synonyms: MMDS5
Parent terms: is a autosomal recessive disease; is a multiple mitochondrial dysfunctions syndrome
